Set: PMC10215985-DataSheet 1.xlsx-Sheet5-L DOWN
Species: Homo sapiens
Database: Enrichr library Rummagene signatures
Study: PMC10215985
Set type: gene sets mined from supplementary tables of open-access papers
Resource: https://rummagene.com/

Labelled down (15):
- FGF18 (fibroblast growth factor 18)
- PLG (plasminogen)
- MMP1 (matrix metallopeptidase 1)
- GSTM5 (glutathione S-transferase mu 5)
- IL10 (interleukin 10)
- LCAT (lecithin-cholesterol acyltransferase)
- ITGA5 (integrin subunit alpha 5)
- CD44 (CD44 molecule (IN blood group))
- BDNF (brain derived neurotrophic factor)
- GSTM1 (glutathione S-transferase mu 1)
- COL27A1 (collagen type XXVII alpha 1 chain)
- ITGB3 (integrin subunit beta 3)
- MET (MET proto-oncogene, receptor tyrosine kinase)
- ITGA6 (integrin subunit alpha 6)
- CXCL12 (C-X-C motif chemokine ligand 12)
